positive regulation of transforming growth factor beta receptor signaling pathway (GO:0030511)
Homo sapiens, miEAA, GO Annotations indirect mature

microRNAs (673):
hsa-miR-4279, hsa-miR-30a-3p, hsa-miR-3943, hsa-miR-6801-3p, hsa-miR-4719, hsa-miR-4264, hsa-miR-375-3p, hsa-miR-6884-5p, hsa-miR-624-5p, hsa-miR-5197-3p, hsa-miR-95-5p, hsa-miR-4716-3p, hsa-miR-6134, hsa-let-7c-3p, hsa-miR-6795-5p, hsa-miR-6840-3p, hsa-miR-497-5p, hsa-miR-4270, hsa-miR-1321, hsa-miR-548am-3p, hsa-miR-6848-5p, hsa-miR-517-5p, hsa-miR-877-3p, hsa-miR-199a-5p, hsa-miR-6769b-3p,
hsa-miR-551b-5p, hsa-miR-221-5p, hsa-miR-92b-3p, hsa-miR-429, hsa-miR-146a-5p, hsa-miR-5680, hsa-miR-6774-3p, hsa-miR-6893-3p, hsa-miR-338-3p, hsa-miR-761, hsa-miR-4450, hsa-miR-296-3p, hsa-miR-152-3p, hsa-miR-6129, hsa-miR-4726-5p, hsa-miR-181b-5p, hsa-miR-17-5p, hsa-miR-4641, hsa-miR-526b-3p, hsa-miR-4537, hsa-miR-933, hsa-miR-4758-5p, hsa-miR-4707-5p, hsa-miR-616-5p, hsa-miR-520d-3p,
hsa-miR-1301-3p, hsa-miR-590-3p, hsa-miR-34a-5p, hsa-miR-4298, hsa-miR-5580-5p, hsa-miR-7855-5p, hsa-miR-4302, hsa-miR-519a-3p, hsa-miR-302f, hsa-miR-141-3p, hsa-miR-101-3p, hsa-miR-33a-3p, hsa-miR-1305, hsa-miR-3689d, hsa-miR-31-5p, hsa-miR-6722-5p, hsa-miR-6885-5p, hsa-miR-1297, hsa-miR-766-5p, hsa-miR-6512-5p, hsa-miR-508-5p, hsa-miR-578, hsa-miR-182-5p, hsa-miR-30a-5p, hsa-miR-6077,
hsa-miR-545-5p, hsa-miR-3121-3p, hsa-miR-6885-3p, hsa-miR-7161-5p, hsa-miR-374b-5p, hsa-miR-187-3p, hsa-miR-4691-5p, hsa-miR-6777-5p, hsa-miR-4796-3p, hsa-miR-3689a-3p, hsa-miR-6733-3p, hsa-miR-4438, hsa-miR-6516-5p, hsa-miR-5697, hsa-miR-6893-5p, hsa-miR-769-5p, hsa-miR-4763-3p, hsa-miR-4636, hsa-miR-4635, hsa-miR-6755-5p, hsa-miR-6766-5p, hsa-miR-3143, hsa-miR-4673, hsa-miR-92a-3p, hsa-miR-6853-5p,
hsa-miR-548ay-3p, hsa-miR-5589-5p, hsa-miR-335-5p, hsa-miR-6825-5p, hsa-miR-7109-5p, hsa-miR-1252-3p, hsa-miR-140-5p, hsa-miR-1911-3p, hsa-miR-4644, hsa-miR-6736-3p, hsa-miR-4283, hsa-miR-6812-5p, hsa-miR-6803-5p, hsa-miR-5011-3p, hsa-miR-203a-3p, hsa-miR-1273h-5p, hsa-miR-3157-3p, hsa-miR-513a-5p, hsa-miR-4646-5p, hsa-miR-4295, hsa-miR-548aq-3p, hsa-miR-122-3p, hsa-miR-4703-5p, hsa-miR-302c-3p, hsa-miR-325,
hsa-miR-215-5p, hsa-miR-149-3p, hsa-miR-1972, hsa-miR-4745-5p, hsa-miR-6090, hsa-miR-548t-5p, hsa-miR-6851-5p, hsa-miR-4436b-5p, hsa-miR-130a-3p, hsa-miR-653-5p, hsa-miR-4507, hsa-miR-548u, hsa-miR-616-3p, hsa-miR-6799-5p, hsa-miR-5003-5p, hsa-miR-6832-5p, hsa-miR-4489, hsa-miR-4684-5p, hsa-miR-5010-5p, hsa-miR-604, hsa-miR-487b-3p, hsa-miR-641, hsa-miR-3942-5p, hsa-let-7a-5p, hsa-miR-6831-3p,
hsa-miR-5582-3p, hsa-miR-631, hsa-miR-4494, hsa-miR-149-5p, hsa-miR-21-5p, hsa-miR-4441, hsa-miR-3619-5p, hsa-miR-130b-3p, hsa-miR-6715a-3p, hsa-miR-4742-3p, hsa-miR-4533, hsa-miR-4471, hsa-miR-6846-5p, hsa-miR-6867-5p, hsa-let-7c-5p, hsa-miR-6883-5p, hsa-miR-23b-3p, hsa-miR-20b-5p, hsa-miR-509-5p, hsa-miR-4749-5p, hsa-miR-491-5p, hsa-miR-4659b-3p, hsa-miR-4447, hsa-miR-6754-5p, hsa-miR-6511a-5p,
hsa-miR-1226-3p, hsa-miR-626, hsa-miR-885-3p, hsa-miR-32-5p, hsa-miR-411-3p, hsa-miR-205-3p, hsa-miR-3666, hsa-miR-3616-3p, hsa-miR-1910-3p, hsa-miR-4764-5p, hsa-miR-1264, hsa-miR-629-5p, hsa-miR-6857-5p, hsa-miR-4481, hsa-miR-132-3p, hsa-miR-6072, hsa-miR-5586-3p, hsa-miR-4731-5p, hsa-miR-6722-3p, hsa-miR-5693, hsa-miR-6882-5p, hsa-miR-5579-5p, hsa-miR-658, hsa-miR-4500, hsa-miR-6890-3p,
hsa-miR-4697-5p, hsa-miR-759, hsa-miR-3681-3p, hsa-miR-4677-3p, hsa-miR-3170, hsa-miR-105-5p, hsa-miR-181c-5p, hsa-miR-3183, hsa-miR-301b-3p, hsa-miR-6756-5p, hsa-miR-519e-5p, hsa-miR-222-3p, hsa-miR-548f-5p, hsa-miR-4495, hsa-miR-128-3p, hsa-miR-6749-3p, hsa-miR-379-3p, hsa-miR-302d-3p, hsa-miR-1323, hsa-miR-3689b-3p, hsa-miR-372-3p, hsa-miR-4469, hsa-miR-1468-3p, hsa-miR-219b-3p, hsa-miR-1251-5p,
hsa-miR-3202, hsa-miR-100-5p, hsa-miR-198, hsa-miR-7515, hsa-miR-6757-5p, hsa-miR-186-5p, hsa-miR-2861, hsa-miR-6810-3p, hsa-miR-1263, hsa-miR-660-3p, hsa-miR-571, hsa-miR-548at-3p, hsa-miR-24-3p, hsa-miR-4665-5p, hsa-miR-670-3p, hsa-miR-519c-3p, hsa-miR-5695, hsa-miR-6510-5p, hsa-miR-595, hsa-miR-409-3p, hsa-miR-4695-5p, hsa-miR-548aa, hsa-miR-183-5p, hsa-miR-153-3p, hsa-miR-6726-5p,
hsa-miR-128-2-5p, hsa-miR-5591-5p, hsa-miR-4767, hsa-let-7f-5p, hsa-miR-3184-5p, hsa-miR-5193, hsa-miR-219a-1-3p, hsa-miR-4637, hsa-miR-4668-5p, hsa-miR-130a-5p, hsa-miR-144-3p, hsa-miR-4430, hsa-miR-19a-3p, hsa-let-7g-5p, hsa-miR-4771, hsa-miR-493-3p, hsa-miR-4325, hsa-miR-216b-3p, hsa-miR-129-5p, hsa-miR-6847-5p, hsa-miR-4328, hsa-miR-548x-5p, hsa-miR-153-5p, hsa-miR-3175, hsa-miR-25-5p,
hsa-miR-3064-5p, hsa-miR-20a-5p, hsa-miR-628-3p, hsa-miR-485-5p, hsa-miR-500b-3p, hsa-miR-4433b-3p, hsa-miR-29b-3p, hsa-miR-6887-5p, hsa-let-7i-5p, hsa-miR-3149, hsa-miR-3609, hsa-miR-1909-3p, hsa-miR-363-3p, hsa-miR-4510, hsa-miR-144-5p, hsa-miR-505-5p, hsa-miR-4728-5p, hsa-miR-367-3p, hsa-miR-4782-3p, hsa-miR-4318, hsa-miR-4655-5p, hsa-miR-4269, hsa-miR-6799-3p, hsa-miR-484, hsa-miR-199a-3p,
hsa-miR-190b-5p, hsa-miR-6785-5p, hsa-miR-548ae-3p, hsa-miR-92a-2-5p, hsa-miR-4667-3p, hsa-miR-6127, hsa-miR-130b-5p, hsa-miR-106b-5p, hsa-miR-455-3p, hsa-miR-6864-5p, hsa-miR-4723-5p, hsa-miR-3141, hsa-miR-942-5p, hsa-miR-205-5p, hsa-miR-483-3p, hsa-miR-7703, hsa-miR-3665, hsa-miR-4262, hsa-miR-548o-3p, hsa-miR-1205, hsa-miR-190a-3p, hsa-miR-6829-5p, hsa-miR-548an, hsa-miR-6808-5p, hsa-miR-302a-5p,
hsa-miR-6798-5p, hsa-miR-665, hsa-miR-302a-3p, hsa-let-7d-5p, hsa-miR-7-5p, hsa-miR-6870-5p, hsa-miR-4463, hsa-miR-4525, hsa-miR-3173-3p, hsa-miR-5698, hsa-miR-301a-3p, hsa-miR-93-3p, hsa-miR-3617-5p, hsa-miR-122-5p, hsa-miR-3150a-3p, hsa-miR-4760-5p, hsa-miR-6842-3p, hsa-miR-6876-5p, hsa-miR-6727-3p, hsa-miR-4723-3p, hsa-miR-6752-3p, hsa-miR-6839-3p, hsa-miR-324-3p, hsa-miR-449b-5p, hsa-miR-128-1-5p,
hsa-miR-4505, hsa-miR-185-5p, hsa-miR-34a-3p, hsa-miR-605-3p, hsa-miR-1976, hsa-miR-1470, hsa-miR-421, hsa-miR-6778-3p, hsa-miR-2467-3p, hsa-miR-6819-5p, hsa-miR-6818-5p, hsa-miR-92a-1-5p, hsa-miR-501-5p, hsa-miR-548g-5p, hsa-miR-4688, hsa-miR-6871-5p, hsa-miR-214-3p, hsa-miR-4799-5p, hsa-miR-34c-5p, hsa-miR-204-5p, hsa-miR-125a-3p, hsa-miR-7854-3p, hsa-miR-3144-5p, hsa-miR-190a-5p, hsa-miR-4710,
hsa-miR-548x-3p, hsa-miR-934, hsa-miR-7-1-3p, hsa-miR-1292-5p, hsa-miR-328-5p, hsa-miR-3191-3p, hsa-miR-3148, hsa-miR-3173-5p, hsa-miR-3117-5p, hsa-miR-16-5p, hsa-miR-6841-5p, hsa-miR-6877-3p, hsa-miR-4472, hsa-miR-3179, hsa-miR-6792-3p, hsa-miR-6763-5p, hsa-miR-574-5p, hsa-miR-1343-5p, hsa-miR-30c-5p, hsa-miR-520c-3p, hsa-miR-4458, hsa-miR-520a-3p, hsa-miR-138-5p, hsa-miR-511-3p, hsa-miR-4640-5p,
hsa-miR-589-3p, hsa-miR-657, hsa-miR-26a-5p, hsa-miR-8062, hsa-miR-194-3p, hsa-miR-548c-3p, hsa-miR-145-5p, hsa-miR-6794-5p, hsa-miR-374a-5p, hsa-miR-4493, hsa-miR-4659a-3p, hsa-miR-6126, hsa-miR-23a-3p, hsa-miR-512-3p, hsa-miR-4660, hsa-miR-202-3p, hsa-miR-1245a, hsa-miR-675-3p, hsa-miR-5002-3p, hsa-miR-25-3p, hsa-miR-4783-5p, hsa-miR-4674, hsa-miR-3661, hsa-miR-4437, hsa-miR-224-5p,
hsa-miR-4765, hsa-miR-4755-3p, hsa-miR-4751, hsa-miR-1827, hsa-miR-98-5p, hsa-let-7e-5p, hsa-miR-567, hsa-miR-486-3p, hsa-miR-6760-3p, hsa-miR-8061, hsa-miR-4465, hsa-miR-555, hsa-miR-625-5p, hsa-miR-922, hsa-miR-6743-5p, hsa-miR-8084, hsa-miR-744-5p, hsa-miR-154-5p, hsa-miR-2681-5p, hsa-miR-939-5p, hsa-miR-6891-3p, hsa-miR-3915, hsa-miR-4797-3p, hsa-miR-649, hsa-miR-6747-3p,
hsa-miR-6876-3p, hsa-miR-574-3p, hsa-let-7b-5p, hsa-miR-26b-5p, hsa-miR-498-5p, hsa-miR-1302, hsa-miR-6838-5p, hsa-miR-6716-5p, hsa-miR-8485, hsa-miR-4645-5p, hsa-miR-885-5p, hsa-miR-7-2-3p, hsa-miR-302e, hsa-miR-4418, hsa-miR-423-5p, hsa-miR-548j-3p, hsa-miR-18a-3p, hsa-miR-6758-5p, hsa-miR-3662, hsa-miR-488-3p, hsa-miR-1-3p, hsa-miR-3119, hsa-miR-601, hsa-miR-454-3p, hsa-miR-6889-5p,
hsa-miR-5572, hsa-miR-6721-5p, hsa-miR-221-3p, hsa-miR-7853-5p, hsa-miR-371b-5p, hsa-miR-4731-3p, hsa-miR-27a-3p, hsa-miR-5195-3p, hsa-miR-548az-5p, hsa-miR-520b-3p, hsa-miR-4306, hsa-miR-338-5p, hsa-miR-6781-5p, hsa-miR-519d-5p, hsa-miR-515-5p, hsa-miR-1207-5p, hsa-miR-6827-5p, hsa-miR-4712-3p, hsa-miR-509-3-5p, hsa-miR-708-5p, hsa-miR-3714, hsa-miR-4740-3p, hsa-miR-9-5p, hsa-miR-4284, hsa-miR-6835-5p,
hsa-miR-1237-5p, hsa-miR-4470, hsa-miR-4721, hsa-miR-5787, hsa-miR-920, hsa-miR-320c, hsa-miR-4648, hsa-miR-648, hsa-miR-410-3p, hsa-miR-3646, hsa-miR-452-5p, hsa-miR-760, hsa-miR-4768-3p, hsa-miR-548as-3p, hsa-miR-888-5p, hsa-miR-193b-3p, hsa-miR-526b-5p, hsa-miR-548aj-5p, hsa-miR-3659, hsa-miR-548t-3p, hsa-miR-106a-5p, hsa-miR-449a, hsa-miR-493-5p, hsa-miR-181d-5p, hsa-miR-4801,
hsa-miR-6133, hsa-miR-634, hsa-miR-124-3p, hsa-miR-320a-3p, hsa-miR-155-5p, hsa-miR-1260b, hsa-miR-940, hsa-miR-3928-3p, hsa-miR-5681b, hsa-miR-6895-5p, hsa-miR-302b-3p, hsa-miR-7113-5p, hsa-miR-548aj-3p, hsa-miR-7111-5p, hsa-miR-6790-5p, hsa-miR-615-3p, hsa-miR-6751-5p, hsa-miR-8059, hsa-miR-4722-5p, hsa-miR-150-5p, hsa-miR-194-5p, hsa-let-7a-2-3p, hsa-miR-802, hsa-miR-185-3p, hsa-miR-3116,
hsa-miR-873-5p, hsa-miR-6779-5p, hsa-miR-6729-3p, hsa-miR-30b-3p, hsa-miR-377-5p, hsa-miR-4268, hsa-miR-543, hsa-miR-1275, hsa-miR-195-5p, hsa-miR-1208, hsa-miR-520e-3p, hsa-miR-3940-5p, hsa-miR-6715b-3p, hsa-miR-5701, hsa-miR-1296-3p, hsa-miR-424-5p, hsa-miR-200a-3p, hsa-miR-1304-3p, hsa-miR-103a-3p, hsa-miR-587, hsa-miR-519d-3p, hsa-miR-4476, hsa-miR-6810-5p, hsa-miR-6737-5p, hsa-miR-4652-5p,
hsa-miR-4488, hsa-miR-6504-5p, hsa-miR-6855-5p, hsa-miR-4706, hsa-miR-4756-5p, hsa-miR-765, hsa-miR-6731-3p, hsa-miR-146b-3p, hsa-miR-4259, hsa-miR-6778-5p, hsa-miR-6715b-5p, hsa-miR-302c-5p, hsa-miR-125a-5p, hsa-miR-4517, hsa-miR-4300, hsa-miR-6807-5p, hsa-miR-944, hsa-miR-4722-3p, hsa-miR-4658, hsa-miR-18a-5p, hsa-miR-4272, hsa-miR-4790-5p, hsa-miR-8079, hsa-miR-3065-5p, hsa-miR-874-3p,
hsa-miR-93-5p, hsa-miR-30e-5p, hsa-miR-4739, hsa-miR-6086, hsa-miR-373-3p, hsa-miR-6507-3p, hsa-miR-222-5p, hsa-miR-15b-5p, hsa-miR-548ap-3p, hsa-miR-4446-3p, hsa-miR-4530, hsa-miR-141-5p, hsa-miR-4257, hsa-miR-7106-5p, hsa-miR-218-5p, hsa-miR-489-3p, hsa-miR-203a-5p, hsa-miR-548au-3p, hsa-miR-650, hsa-miR-1238-5p, hsa-miR-216a-3p, hsa-miR-647, hsa-miR-1233-5p, hsa-miR-380-3p, hsa-miR-548ah-3p,
hsa-miR-646, hsa-miR-6819-3p, hsa-miR-6130, hsa-miR-6856-5p, hsa-miR-17-3p, hsa-miR-8076, hsa-miR-297, hsa-miR-138-1-3p, hsa-miR-200c-3p, hsa-miR-19b-3p, hsa-miR-23c, hsa-miR-7976, hsa-miR-3691-3p, hsa-miR-935, hsa-miR-27b-3p, hsa-miR-4276, hsa-miR-3529-3p, hsa-miR-6753-5p, hsa-miR-3675-5p, hsa-miR-4428, hsa-miR-6499-3p, hsa-miR-125b-5p, hsa-let-7g-3p, hsa-miR-6780a-5p, hsa-miR-2392,
hsa-miR-3689c, hsa-miR-3652, hsa-miR-3942-3p, hsa-miR-15a-5p, hsa-miR-376a-5p, hsa-miR-4715-3p, hsa-miR-6873-5p, hsa-miR-6875-3p, hsa-miR-4693-3p, hsa-miR-3163, hsa-miR-519b-3p, hsa-miR-548aw, hsa-miR-5582-5p, hsa-miR-200b-3p, hsa-miR-370-3p, hsa-miR-204-3p, hsa-miR-3612, hsa-miR-181a-5p, hsa-miR-4528, hsa-miR-6891-5p, hsa-miR-211-3p, hsa-miR-6856-3p, hsa-miR-373-5p
